Phenotype: decreased cell population growth on serine nitrogen source (part 2 of 2)
Species: Schizosaccharomyces pombe
Database: PomBase single-locus phenotype annotations
Description: A vegetative cell population phenotype in which cell growth is decreased relative to normal in a medium containing serine as the nitrogen source.
Identifier: FYPO:0007562
Synonyms: decreased vegetative cell growth on serine nitrogen source; reduced cell population growth on serine nitrogen source
Parent terms: is a decreased vegetative cell population growth

Genes whose perturbation gives this phenotype, continued:
- pan6: pan6delta (deletion, cell growth assay) PMID:37787768
- pas1: pas1delta (deletion, cell growth assay) PMID:37787768
- pcf1: pcf1delta (deletion, cell growth assay) PMID:37787768
- pcl1: pcl1delta (deletion, cell growth assay) PMID:37787768
- pdc2: pdc2delta (deletion, cell growth assay) PMID:37787768
- pdc201: pdc201delta (deletion, cell growth assay) PMID:37787768
- pdr16: pdr16delta (deletion, cell growth assay) PMID:37787768
- pds5 (sister chromatid cohesion factor Pds5): pds5delta (deletion, cell growth assay) PMID:37787768
- pep7: pep7delta (deletion, cell growth assay) PMID:37787768
- pet2: pet2delta (deletion, cell growth assay) PMID:37787768
- pfk1: pfk1delta (deletion, cell growth assay) PMID:37787768
- pfl8: pfl8delta (deletion, cell growth assay) PMID:37787768
- pgl1: pgl1delta (deletion, cell growth assay) PMID:37787768
- pho8: pho8delta (deletion, cell growth assay) PMID:37787768
- pho841: pho841delta (deletion, cell growth assay) PMID:37787768
- pib2: pib2delta (deletion, cell growth assay) PMID:37787768
- pin1: pin1delta (deletion, cell growth assay) PMID:37787768
- pka1: pka1delta (deletion, cell growth assay) PMID:37787768
- plb3: plb3delta (deletion, cell growth assay) PMID:37787768
- plb5: plb5delta (deletion, cell growth assay) PMID:37787768
- pld1: pld1delta (deletion, cell growth assay) PMID:37787768
- plp1 (thioredoxin domain-containing protein): plp1delta (deletion, cell growth assay) PMID:37787768
- pmc3: pmc3delta (deletion, cell growth assay) PMID:37787768
- pmd1: pmd1delta (deletion, cell growth assay) PMID:37787768
- pmp3: pmp3delta (deletion, cell growth assay) PMID:37787768
- png2 (chromatin modification family protein Png2): png2delta (deletion, cell growth assay) PMID:37787768
- pnu1: pnu1delta (deletion, cell growth assay) PMID:37787768
- pof12 (F-box protein Pof12): pof12delta (deletion, cell growth assay) PMID:37787768
- pof4: pof4delta (deletion, cell growth assay) PMID:37787768
- pof7: pof7delta (deletion, cell growth assay) PMID:37787768
- ppa1 (serine/threonine protein phosphatase PP2A catalytic subunit Ppa1): ppa1delta (deletion, cell growth assay) PMID:37787768
- ppb1: ppb1delta (deletion, cell growth assay) PMID:37787768
- pph3: pph3delta (deletion, cell growth assay) PMID:37787768
- ppk13: ppk13delta (deletion, cell growth assay) PMID:37787768
- ppk18: ppk18delta (deletion, cell growth assay) PMID:37787768
- ppk26: pan302delta (deletion, cell growth assay) PMID:37787768
- ppk27: ppk27delta (deletion, cell growth assay) PMID:37787768
- ppr5: ppr5delta (deletion, cell growth assay) PMID:37787768
- ppr6: ppr6delta (deletion, cell growth assay) PMID:37787768
- pro1: pro1delta (deletion, cell growth assay) PMID:37787768
- prw1: prw1delta (deletion, cell growth assay) PMID:37787768
- psd1: psd1delta (deletion, cell growth assay) PMID:37787768
- psg1: psg1delta (deletion, cell growth assay) PMID:37787768
- pso2 (DNA 5' exonuclease): pso2delta (deletion, cell growth assay) PMID:37787768
- pth1: pth1delta (deletion, cell growth assay) PMID:37787768
- pth3: pth3delta (deletion, cell growth assay) PMID:37787768
- puf1: puf1delta (deletion, cell growth assay) PMID:37787768
- puf5: puf5delta (deletion, cell growth assay) PMID:37787768
- pus2: pus2delta (deletion, cell growth assay) PMID:37787768
- pus7: pus7delta (deletion, cell growth assay) PMID:37787768
- qcr8: qcr8delta (deletion, cell growth assay) PMID:37787768
- qcr9: qcr9delta (deletion, cell growth assay) PMID:37787768
- rad17: rad17delta (deletion, cell growth assay) PMID:37787768
- rad26: rad26delta (deletion, cell growth assay) PMID:37787768
- rad54: rad54delta (deletion, cell growth assay) PMID:37787768
- raf1 (CLRC ubiquitin ligase complex WD repeat subunit Raf1/Dos1): raf1delta (deletion, cell growth assay) PMID:37787768
- rap1: rap1delta (deletion, cell growth assay) PMID:37787768
- rav1: rav1delta (deletion, cell growth assay) PMID:37787768
- rbd1: rbd1delta (deletion, cell growth assay) PMID:37787768
- rbk1 (ribokinase): rbk1delta (deletion, cell growth assay) PMID:37787768
- rbm10: rbm10delta (deletion, cell growth assay) PMID:37787768
- rbm8 (RNA-binding protein): rbm8delta (deletion, cell growth assay) PMID:37787768
- rcd1: rcd1delta (deletion, cell growth assay) PMID:37787768
- reg1: reg1delta (deletion, cell growth assay) PMID:37787768
- res2: res2delta (deletion, cell growth assay) PMID:37787768
- rex1 (3'-5'- exoribonuclease Rex1): rex1delta (deletion, cell growth assay) PMID:37787768
- rex3: rex3delta (deletion, cell growth assay) PMID:37787768
- rga7: rga7delta (deletion, cell growth assay) PMID:37787768
- rhn1: rhn1delta (deletion, cell growth assay) PMID:37787768
- rhp41: rhp41delta (deletion, cell growth assay) PMID:37787768
- ric1: ric1delta (deletion, cell growth assay) PMID:37787768
- rmn1: rmn1delta (deletion, cell growth assay) PMID:37787768
- rmr1: rmr1delta (deletion, cell growth assay) PMID:37787768
- rnc1: rnc1delta (deletion, cell growth assay) PMID:37787768
- rnf10: rnf10delta (deletion, cell growth assay) PMID:37787768
- rpb9: rpb9delta (deletion, cell growth assay) PMID:37787768
- rpl1001: rpl1001delta (deletion, cell growth assay) PMID:37787768
- rpl1202: rpl1202delta (deletion, cell growth assay) PMID:37787768
- rpl2001: rpl2001delta (deletion, cell growth assay) PMID:37787768
- rpl3001: rpl3001delta (deletion, cell growth assay) PMID:37787768
- rpl3702: rpl3702delta (deletion, cell growth assay) PMID:37787768
- rpl3802: rpl3802delta (deletion, cell growth assay) PMID:37787768
- rpn10: rpn10delta (deletion, cell growth assay) PMID:37787768
- rpp201: rpp201delta (deletion, cell growth assay) PMID:37787768
- rpp202: rpp202delta (deletion, cell growth assay) PMID:37787768
- rps001: rps001delta (deletion, cell growth assay) PMID:37787768
- rps1001: rps1001delta (deletion, cell growth assay) PMID:37787768
- rps1202: rps1202delta (deletion, cell growth assay) PMID:37787768
- rps3002: rps3002delta (deletion, cell growth assay) PMID:37787768
- rps901: rps901delta (deletion, cell growth assay) PMID:37787768
- rqh1: rqh1delta (deletion, cell growth assay) PMID:37787768
- rrf1: rrf1delta (deletion, cell growth assay) PMID:37787768
- rrp16: rrp16delta (deletion, cell growth assay) PMID:37787768
- rsa1: rsa1delta (deletion, cell growth assay) PMID:37787768
- rsc1: rsc1delta (deletion, cell growth assay) PMID:37787768
- rsc4: rsc4delta (deletion, cell growth assay) PMID:37787768
- rsc58: rsc58delta (deletion, cell growth assay) PMID:37787768
- rsm1: rsm1delta (deletion, cell growth assay) PMID:37787768
- rsn1: rsn1delta (deletion, cell growth assay) PMID:37787768
- rxt2: rxt2delta (deletion, cell growth assay) PMID:37787768
- saf1: saf1delta (deletion, cell growth assay) PMID:37787768
- sap14: sap14delta (deletion, cell growth assay) PMID:37787768
- sdc1: sdc1delta (deletion, cell growth assay) PMID:37787768
- sdd3: sdd3delta (deletion, cell growth assay) PMID:37787768
- sdh3: sdh3delta (deletion, cell growth assay) PMID:37787768
- sdh8: sdh8delta (deletion, cell growth assay) PMID:37787768
- sea2 (SEACAT complex subunit Sea2): sea2delta (deletion, cell growth assay) PMID:37787768
- sec65: sec65delta (deletion, cell growth assay) PMID:37787768
- seh1: seh1delta (deletion, cell growth assay) PMID:37787768
- set3: set3delta (deletion, cell growth assay) PMID:37787768
- sft1 (SNARE protein Sft1): sft1delta (deletion, cell growth assay) PMID:37787768
- sgo2: sgo2delta (deletion, cell growth assay) PMID:37787768
- sif3: sif3delta (deletion, cell growth assay) PMID:37787768
- sip1: sip1delta (deletion, cell growth assay) PMID:37787768
- siw14: siw14delta (deletion, cell growth assay) PMID:37787768
- slr1: slr1delta (deletion, cell growth assay) PMID:37787768
- snx41 (sorting nexin Snx41): snx41delta (deletion, cell growth assay) PMID:37787768
- sod2: sod2delta (deletion, cell growth assay) PMID:37787768
- spd2: spd2delta (deletion, cell growth assay) PMID:37787768
- spe1: spe1delta (deletion, cell growth assay) PMID:37787768
- spn4: spn4delta (deletion, cell growth assay) PMID:37787768
- spn6: spn6delta (deletion, cell growth assay) PMID:37787768
- SPOM_SPAC1039.04: SPAC1039.04delta (deletion, cell growth assay) PMID:37787768
- SPOM_SPAC11D3.03C: SPAC11D3.03cdelta (deletion, cell growth assay) PMID:37787768
- SPOM_SPAC14C4.04: SPAC14C4.04delta (deletion, cell growth assay) PMID:37787768
- SPOM_SPAC1687.08: SPAC1687.08delta (deletion, cell growth assay) PMID:37787768
- SPOM_SPAC16A10.03C: SPAC16A10.03cdelta (deletion, cell growth assay) PMID:37787768
- SPOM_SPAC1834.13: SPAC1834.13delta (deletion, cell growth assay) PMID:37787768
- SPOM_SPAC1B3.01C: SPAC1B3.01cdelta (deletion, cell growth assay) PMID:37787768
- SPOM_SPAC1F12.10C: SPAC1F12.10cdelta (deletion, cell growth assay) PMID:37787768
- SPOM_SPAC20G8.02: SPAC20G8.02delta (deletion, cell growth assay) PMID:37787768
- SPOM_SPAC22F8.03C: SPAC22F8.03cdelta (deletion, cell growth assay) PMID:37787768
- SPOM_SPAC23A1.14C (cystathionine gamma-synthase-like protein): SPAC23A1.14cdelta (deletion, cell growth assay) PMID:37787768
- SPOM_SPAC23C4.09C: SPAC23C4.09cdelta (deletion, cell growth assay) PMID:37787768
- SPOM_SPAC23H3.04: SPAC23H3.04delta (deletion, cell growth assay) PMID:37787768
- SPOM_SPAC25B8.08: SPAC25B8.08delta (deletion, cell growth assay) PMID:37787768
- SPOM_SPAC25G10.01: SPAC25G10.01delta (deletion, cell growth assay) PMID:37787768
- SPOM_SPAC26A3.11: SPAC26A3.11delta (deletion, cell growth assay) PMID:37787768
- SPOM_SPAC29B12.13: SPAC29B12.13delta (deletion, cell growth assay) PMID:37787768
- SPOM_SPAC29E6.09: SPAC29E6.09delta (deletion, cell growth assay) PMID:37787768
- SPOM_SPAC2C4.09: SPAC2C4.09delta (deletion, cell growth assay) PMID:37787768
- SPOM_SPAC2F3.07C: SPAC2F3.07cdelta (deletion, cell growth assay) PMID:37787768
- SPOM_SPAC30D11.14C: SPAC30D11.14cdelta (deletion, cell growth assay) PMID:37787768
- SPOM_SPAC343.21: SPAC343.21delta (deletion, cell growth assay) PMID:37787768
- SPOM_SPAC3H1.06C: SPAC3H1.06cdelta (deletion, cell growth assay) PMID:37787768
- SPOM_SPAC3H8.08C: SPAC3H8.08cdelta (deletion, cell growth assay) PMID:37787768
- SPOM_SPAC4G8.04: SPAC4G8.04delta (deletion, cell growth assay) PMID:37787768
- SPOM_SPAC4G9.19: SPAC4G9.19delta (deletion, cell growth assay) PMID:37787768
- SPOM_SPAC4H3.01: SPAC4H3.01delta (deletion, cell growth assay) PMID:37787768
- SPOM_SPAC4H3.04C: SPAC4H3.04cdelta (deletion, cell growth assay) PMID:37787768
- SPOM_SPAC644.09: SPAC644.09delta (deletion, cell growth assay) PMID:37787768
- SPOM_SPAC694.02: SPAC694.02delta (deletion, cell growth assay) PMID:37787768
- SPOM_SPAC6B12.14C: SPAC6B12.14cdelta (deletion, cell growth assay) PMID:37787768
- SPOM_SPAC7D4.13C: SPAC7D4.13cdelta (deletion, cell growth assay) PMID:37787768
- SPOM_SPAC922.04: SPAC922.04delta (deletion, cell growth assay) PMID:37787768
- SPOM_SPAC926.02: SPAC926.02delta (deletion, cell growth assay) PMID:37787768
- SPOM_SPAC977.15: SPAC977.15delta (deletion, cell growth assay) PMID:37787768
- SPOM_SPAPJ691.02: moh1delta (deletion, cell growth assay) PMID:37787768
- SPOM_SPBC106.03 (steroid dehydrogenase): SPBC106.03delta (deletion, cell growth assay) PMID:37787768
- SPOM_SPBC1198.03C: SPBC1198.03cdelta (deletion, cell growth assay) PMID:37787768
- SPOM_SPBC1271.07C: SPBC1271.07cdelta (deletion, cell growth assay) PMID:37787768
- SPOM_SPBC1271.10C: SPBC1271.10cdelta (deletion, cell growth assay) PMID:37787768
- SPOM_SPBC1604.12: SPBC1604.12delta (deletion, cell growth assay) PMID:37787768
- SPOM_SPBC16H5.12C: SPBC16H5.12cdelta (deletion, cell growth assay) PMID:37787768
- SPOM_SPBC1703.13C: mir1delta (deletion, cell growth assay) PMID:37787768
- SPOM_SPBC17A3.05C (J domain-containing protein): SPBC17A3.05cdelta (deletion, cell growth assay) PMID:37787768
- SPOM_SPBC18E5.09C: SPBC18E5.09cdelta (deletion, cell growth assay) PMID:37787768
- SPOM_SPBC18E5.10: SPBC18E5.10delta (deletion, cell growth assay) PMID:37787768
- SPOM_SPBC18E5.14C: SPBC18E5.14cdelta (deletion, cell growth assay) PMID:37787768
- SPOM_SPBC20F10.02C: SPBC20F10.02cdelta (deletion, cell growth assay) PMID:37787768
- SPOM_SPBC21B10.15: SPBC21B10.15delta (deletion, cell growth assay) PMID:37787768
- SPOM_SPBC23G7.13C: SPBC23G7.13cdelta (deletion, cell growth assay) PMID:37787768
- SPOM_SPBC25B2.10: cru1delta (deletion, cell growth assay) PMID:37787768
- SPOM_SPBC28F2.05C: SPBC28F2.05cdelta (deletion, cell growth assay) PMID:37787768
- SPOM_SPBC2A9.14: SPBC2A9.14delta (deletion, cell growth assay) PMID:37787768
- SPOM_SPBC365.16: SPBC365.16delta (deletion, cell growth assay) PMID:37787768
- SPOM_SPBC3F6.01C (serine/threonine protein phosphatase): hpp5delta (deletion, cell growth assay) PMID:37787768
- SPOM_SPBC428.10: SPBC428.10delta (deletion, cell growth assay) PMID:37787768
- SPOM_SPBC4B4.12C: SPBC4B4.12cdelta (deletion, cell growth assay) PMID:37787768
- SPOM_SPBC577.03C: nat9delta (deletion, cell growth assay) PMID:37787768
- SPOM_SPBC651.07: SPBC651.07delta (deletion, cell growth assay) PMID:37787768
- SPOM_SPBP23A10.11C: SPBP23A10.11cdelta (deletion, cell growth assay) PMID:37787768
- SPOM_SPBP4H10.18C: SPBP4H10.18cdelta (deletion, cell growth assay) PMID:37787768
- SPOM_SPBP8B7.32: SPBP8B7.32delta (deletion, cell growth assay) PMID:37787768
- SPOM_SPBPB10D8.01: SPBPB10D8.01delta (deletion, cell growth assay) PMID:37787768
- SPOM_SPBPB10D8.07C: ssu4delta (deletion, cell growth assay) PMID:37787768
- SPOM_SPCC1020.13C: SPCC1020.13cdelta (deletion, cell growth assay) PMID:37787768
- SPOM_SPCC1235.18 (uncharacterized protein): SPCC1235.18delta (deletion, cell growth assay) PMID:37787768
- SPOM_SPCC1259.16: SPCC1259.16delta (deletion, cell growth assay) PMID:37787768
- SPOM_SPCC126.12: SPCC126.12delta (deletion, cell growth assay) PMID:37787768
- SPOM_SPCC1450.12: SPCC1450.12delta (deletion, cell growth assay) PMID:37787768
- SPOM_SPCC1672.11C (P-type ATPase P5 type): SPCC1672.11cdelta (deletion, cell growth assay) PMID:37787768
- SPOM_SPCC18.03: SPCC18.03delta (deletion, cell growth assay) PMID:37787768
- SPOM_SPCC18.10: SPCC18.10delta (deletion, cell growth assay) PMID:37787768
- SPOM_SPCC18.17C (proteasome non-ATPase regulatory subunit): hsm3delta (deletion, cell growth assay) PMID:37787768
- SPOM_SPCC191.01 (uncharacterized protein): SPCC191.01delta (deletion, cell growth assay) PMID:37787768
- SPOM_SPCC417.16: SPCC417.16delta (deletion, cell growth assay) PMID:37787768
- SPOM_SPCC4F11.03C: SPCC4F11.03cdelta (deletion, cell growth assay) PMID:37787768
- SPOM_SPCC576.02: SPCC576.02delta (deletion, cell growth assay) PMID:37787768
- SPOM_SPCC622.01C: SPCC622.01cdelta (deletion, cell growth assay) PMID:37787768
- SPOM_SPCC622.15C: SPCC622.15cdelta (deletion, cell growth assay) PMID:37787768
- SPOM_SPCC663.18: SPCC663.18delta (deletion, cell growth assay) PMID:37787768
- SPOM_SPCC757.04: SPCC757.04delta (deletion, cell growth assay) PMID:37787768
- SPOM_SPCC825.01: SPCC825.01delta (deletion, cell growth assay) PMID:37787768
- SPOM_SPCP31B10.02: SPCP31B10.02delta (deletion, cell growth assay) PMID:37787768
- spp27: spp27delta (deletion, cell growth assay) PMID:37787768
- srm1 (spermidine synthase): srm1delta (deletion, cell growth assay) PMID:37787768
- sro1: sro1delta (deletion, cell growth assay) PMID:37787768
- srp1: srp1delta (deletion, cell growth assay) PMID:37787768
- srp40: srp40delta (deletion, cell growth assay) PMID:37787768
- ssp2: ssp2delta (deletion, cell growth assay) PMID:37787768
- stc1: stc1delta (deletion, cell growth assay) PMID:37787768
- ste20: ste20delta (deletion, cell growth assay) PMID:37787768
- ste24: ste24delta (deletion, cell growth assay) PMID:37787768
- sti1: sti1delta (deletion, cell growth assay) PMID:37787768
- syo2: syo2delta (deletion, cell growth assay) PMID:37787768
- tah18: tah18delta (deletion, cell growth assay) PMID:37787768
- tdh1: tdh1delta (deletion, cell growth assay) PMID:37787768
- ted1: ted1delta (deletion, cell growth assay) PMID:37787768
- tfs1: tfs1delta (deletion, cell growth assay) PMID:37787768
- thf1: thf1delta (deletion, cell growth assay) PMID:37787768
- tim11: tim11delta (deletion, cell growth assay) PMID:37787768
- tom7: tom7delta (deletion, cell growth assay) PMID:37787768
- tps1: tps1delta (deletion, cell growth assay) PMID:37787768
- tra1: tra1delta (deletion, cell growth assay) PMID:37787768
- tre1: tre1delta (deletion, cell growth assay) PMID:37787768
- trm140: trm140delta (deletion, cell growth assay) PMID:37787768
- tup11: tup11delta (deletion, cell growth assay) PMID:37787768
- txl1: txl1delta (deletion, cell growth assay) PMID:37787768
- ubi4: ubi4delta (deletion, cell growth assay) PMID:37787768
- ubp15 (ubiquitin hydrolase Ubp15): ubp15delta (deletion, cell growth assay) PMID:37787768
- ubp3: ubp3delta (deletion, cell growth assay) PMID:37787768
- ubp4 (ubiquitin hydrolase Ubp4): ubp4delta (deletion, cell growth assay) PMID:37787768
- ubr11: ubr11delta (deletion, cell growth assay) PMID:37787768
- uch1: uch1delta (deletion, cell growth assay) PMID:37787768
- ucp6: ucp6delta (deletion, cell growth assay) PMID:37787768
- ugp1: ugp1delta (deletion, cell growth assay) PMID:37787768
- upf2: upf2delta (deletion, cell growth assay) PMID:37787768
- ura5: ura5delta (deletion, cell growth assay) PMID:37787768
- vps10: vps10delta (deletion, cell growth assay) PMID:37787768
- vps11: vps11delta (deletion, cell growth assay) PMID:37787768
- vps20: vps20delta (deletion, cell growth assay) PMID:37787768
- vps26: vps26delta (deletion, cell growth assay) PMID:37787768
- vps29 (retromer complex subunit Vps29): vps29delta (deletion, cell growth assay) PMID:37787768
- vps3: vps3delta (deletion, cell growth assay) PMID:37787768
- vps38: vps38delta (deletion, cell growth assay) PMID:37787768
- vps4: vps4delta (deletion, cell growth assay) PMID:37787768
- vps45: vps45delta (deletion, cell growth assay) PMID:37787768
- vps68: vps68delta (deletion, cell growth assay) PMID:37787768
- vps8: vps8delta (deletion, cell growth assay) PMID:37787768
- vps901: vps901delta (deletion, cell growth assay) PMID:37787768
- vts1: vts1delta (deletion, cell growth assay) PMID:37787768
- wis1: wis1delta (deletion, cell growth assay) PMID:37787768
- wis4: wis4delta (deletion, cell growth assay) PMID:37787768
- wwm3 (protein wwm3): wwm3delta (deletion, cell growth assay) PMID:37787768
- xan1: xan1delta (deletion, cell growth assay) PMID:37787768
- xpa1: xpa1delta (deletion, cell growth assay) PMID:37787768
- ymc1: ymc1delta (deletion, cell growth assay) PMID:37787768
- zrg17: zrg17delta (deletion, cell growth assay) PMID:37787768
